Transcription factor: PAX7 (paired box 7)
Species: Homo sapiens
Database: ChEA3 tissue library, innate immunity
Content: genes co-expressed with the factor in samples of this tissue

Co-expressed genes (300):
RP11-22C8.1, GS1-383H3.6, PIGPP2, SLC7A15P, NEU2, RP11-113D6.9, RPL12P45, HTR3E, OR7E87P, ELSPBP1, ERVW-2, CTD-2011G17.1, OR4K15, SLC22A12, RP11-321E2.6, NANOGP9, RP11-80F22.16, OR5BL1P, RP11-104C4.2, RP11-548K12.12, GRAMD4P1, BNIP3P36, RP5-1125M8.3, ZCCHC13, RP11-616M22.9,
RP11-655G22.2, BX682235.1, OR2P1P, GLUD1P9, RP11-158O16.1, PRAMEF25, OR2M1P, LCE1E, RP11-46D6.4, RP4-593A12.1, LCE1D, RP11-478L17.1, RP11-25C15.1, RP11-112L18.1, KRT18P49, RP11-358N4.3, RP11-107P7.6, RP11-1379J22.7, OR2T6, RP11-368M16.10, OR13Z1P, ACTR6P1, RP11-498M14.2, VN1R33P, DSCR4,
RP11-1037D22.1, CT47A6, SLC2AXP1, RP11-552J9.12, EI24P3, HMGB1P25, RP11-498M14.1, NDUFA3P6, PRSS3P1, AC140725.8, NDUFB4P7, UMOD, KRT83, FAM90A11, KRT18P54, OR4D7P, NF1P9, S100A7A, RP3-431P23.2, PPP1R26P2, RP11-72M10.8, NXPE1, RP11-362B23.1, SEPTIN14P24, RPL29P32,
RP11-588D3.1, MRM3P1, OR7E25P, OR13C2, FOXI2, AC006960.5, RPS2P25, RP11-449I17.9, GRAMD4P4, OR4A10P, LMX1A, LA16C-349E11.1, RP11-313I2.10, HMGN1P6, IGKV3-34, CICP9, RFPL4AP5, ST6GALNAC4P1, TMEM174, CYCSP25, AC114755.3, OR8B7P, RP11-396C23.3, OR1M4P, H2BC1,
RP11-255M6.1, VN2R3P, RP11-448K10.1, RP13-347D8.1, RP11-528M18.3, RP11-19P22.2, RP11-170L3.6, RP11-129O7.2, PRAMEF9, NANOGNBP3, CTD-3073N11.5, OR4A42P, SERF1AP1, TERF1P2, RP11-567O18.1, OR51A8P, RP5-1173P7.1, DRC11L, MUC2, RP11-529J17.3, AC018892.3, H2BW2, VN1R96P, RP11-561N12.6, RP4-620E11.5,
PIGPP4, ZNRF2P3, NTSR2, RP11-39H3.1, KRTAP25-1, OR4K1, RP11-227H4.1, KB-1592A4.16, RPS6P12, KPRP, RP11-137P24.5, KRT18P27, ABCB10P1, OR6C6, CTC-436K13.4, RP11-787D11.1, RP11-535I24.2, CT47B1, OR52S1P, DOCK11P1, IGHVII-51-2, OR10A5, OR7C1, RP11-747H7.1, RP11-468N14.10,
KRTAP10-8, CTB-10G5.1, AC144838.3, FXYD4, POTEM, AC130464.1, RP11-1060J15.5, OR52E8, AC074141.3, HOXD3, RP11-432M8.6, GPHB5, MFRP, MED28P6, TIMM9P3, NAP1L6P, LAMTOR3P1, POM121L8P, GOLGA2P9, OR51F1, CTD-3020H12.3, CPT1C, ZNF667, KCNH5, CTD-2501O3.2,
CTC-559E9.12, OR8G7P, PPP1R11P2, RP1-288M22.1, OR9K2, RP1-321E8.5, OR7E116P, MTND4P2, AF238378.7, OR6P1, AC109815.2, RP11-597A11.4, MTND2P11, OR4C5, CTC-344H19.6, STARP1, OR4A13P, SPATA31A3, MAGEA1, ARL2BPP7, MUCL3, MAS1L, MTND6P3, CMB9-22P13.1, ABCB10P4,
RP1-8B22.2, CTB-158E9.2, RP11-313I2.8, B4GALNT2P1, KRTAP5-7, ZNF646P1, AC073621.2, RP11-986E7.2, RP11-756P10.7, HMGN1P32, KRT18P45, RP11-405F3.2, OR4K5, NCAPGP2, SLC22A8, GAD2, RP11-932O9.3, RP11-290O12.1, OR1M1, KCNJ6, CNN2P7, CTD-2593A12.3, OR5AM1P, MRPS35P3, SSX6P,
TMTC3, NMUR2, RPL5P16, RP5-1116H23.1, OR12D3, MTND1P29, SRD5A3P1, SMAD2, CSF2RBP1, LLPHP1, KLK3, TINAG, CYP2G1P, GLT6D1, GEMIN2P2, RP11-232D9.2, RP1-90J20.10, CATSPERD, CICP3, METTL21A, CRYZP2, KRT33A, CTD-2517O10.5, NSRP1P1, YBX1P5,
GK2, PPP1R2C, RFX6, ENPP7P13, CACNA1A, RP13-210D15.1, RP11-646E18.3, PSMB11, PRDX3P4, ARHGAP23P1, RP11-747E23.1, CIBAR1P2, FRG2IP, MTND3P9, OR6X1, OR7E35P, MTND2P13, OR7E46P, PCMTD1P3, RNFT2, RP11-241I20.5, MTCO3P8, DPPA5P2, OR4F28P, CNOT4P1,
SYT14, USP17L15, LRCH3, SERPINA13P, RP11-9G10.1, RP11-1029M24.4, SRGNP1, RP11-578F21.4, SLC35G5, UCMA, PRAMEF7, TRIM51HP, GJB1, RPS6KA5, RP13-140E4.1, MED15P1, RP11-366M4.18, HINT2P1, GABBR2, ZNF317P1, KLK2, CDC27P3, HNRNPA1P17, KLF8P1, RP11-484L7.1
